Disease: short-rib thoracic dysplasia 8 with or without polydactyly
Species: Homo sapiens
Database: Rat Genome Database disease ontology annotations
Description: An asphyxiating thoracic dystrophy that has material basis in compound heterozygous mutation in the WDR60 gene on chromosome 7q36.
Identifier: DOID:0110094
Synonyms: short rib polydactyly syndrome 6; SHORT RIB-POLYDACTYLY SYNDROME, TYPE VI; SRPS6; SRTD8
Parent terms: is a asphyxiating thoracic dystrophy; is a autosomal recessive disease
Evidence codes: IAGP association of genotype and phenotype

Genes annotated directly (1):
- DYNC2I1 (dynein 2 intermediate chain 1): IAGP from ClinVar; IAGP from OMIM; IAGP from ClinVar PMID:16199547; 6 more
